Organism: Danio rerio
Source: Alliance of Genome Resources disease annotations
Evidence codes: IEA electronic annotation

Associated genes (1):
- scube3 (signal peptide, CUB domain, EGF-like 3): implicated via orthology, IEA based on SCUBE3 (Hsa)

Disease: short stature, facial dysmorphism, and skeletal anomalies with or without cardiac anomalies 2
A syndrome characterized by reduced growth, thin and short long bones, distinctive facial dysmorphism, dental and skeletal abnormalities, and absence of developmental delay or intellectual disability that has material basis in homozygous or compound heterozygous mutation in the SCUBE3 gene on chromosome 6p21.31.
Identifier: DOID:0112358
Synonyms: SSFSC2
Parent terms: is a autosomal recessive disease; is a Short Stature, Facial Dysmorphism, and Skeletal Anomalies with or without Cardiac Anomalies
